# MP_DECREASED_SALIVATION

Organism: Mus musculus
Source: MSigDB 2026.2.Mm, Mammalian Phenotype Ontology

reduction in the flow, secretion, or amount of saliva

Members (16):
- Trpc1 (transient receptor potential cation channel, subfamily C, member 1)
- Traf3ip2 (TRAF3 interacting protein 2)
- Oprk1 (opioid receptor, kappa 1)
- Id3 (inhibitor of DNA binding 3)
- Slc9a1 (solute carrier family 9 (sodium/hydrogen exchanger), member 1)
- Chrm5 (cholinergic receptor, muscarinic 5)
- Il2 (interleukin 2)
- Aqp5 (aquaporin 5)
- Chrm3 (cholinergic receptor, muscarinic 3, cardiac)
- Nkx3-1 (NK3 homeobox 1)
- Bbs2 (Bardet-Biedl syndrome 2)
- Fgf10 (fibroblast growth factor 10)
- Il2ra (interleukin 2 receptor, alpha chain)
- E2f1 (E2F transcription factor 1)
- Bbs4 (Bardet-Biedl syndrome 4)
- Slc12a2 (solute carrier family 12, member 2)

Exact source: MP:0000623
